# ZNF454 (zinc finger protein 454)

Organism: Homo sapiens
Source: GTRD 20.06
Method: at least one ChIP-seq meta-cluster of the factor in the promoter, -1000 to +100 bp from the transcription start site

Bound genes (23):
- AC125494.1
- ANO8 (anoctamin 8)
- DSTYK (dual serine/threonine and tyrosine protein kinase)
- ENSG00000230021
- ENSG00000250519
- ENSG00000250666
- ENSG00000263963
- ENSG00000279509
- GSTCD (glutathione S-transferase C-terminal domain containing)
- GTPBP3 (GTP binding protein 3, mitochondrial)
- ING4 (inhibitor of growth family member 4)
- INTS12 (integrator complex subunit 12)
- KLHDC9 (kelch domain containing 9)
- MAP3K10 (mitogen-activated protein kinase kinase kinase 10)
- MIR6810 (microRNA 6810)
- MT-ND6 (mitochondrially encoded NADH dehydrogenase 6)
- MT-TE (mitochondrially encoded tRNA glutamic acid)
- MT-TT (mitochondrially encoded tRNA threonine)
- MTCO3P12 (MT-CO3 pseudogene 12)
- MTND5P11 (MT-ND5 pseudogene 11)
- POLD1 (DNA polymerase delta 1, catalytic subunit)
- RBBP5 (RB binding protein 5, histone lysine methyltransferase complex subunit)
- RPL37 (ribosomal protein L37)
